# histone H3K36 trimethyltransferase activity

Organism: Gallus gallus
Source: Gene Ontology annotations
Aspect: molecular function
Evidence codes: IEA electronic annotation; ISS sequence or structural similarity

Catalysis of the reaction: L-lysyl36-[histone H3] + 3 S-adenosyl-L-methionine = 3 H+ + N6,N6,N6-trimethyl-L-lysyl36-[histone H3] + 3 S-adenosyl-L-homocysteine. This reaction is the successive addition of three methyl groups to the lysine residue at position 36 of histone H3, producing histone H3K36me3.

Genes annotated directly (4):
- ASH1L (ASH1 like histone lysine methyltransferase): enables, IEA
- SETD2 (SET domain containing 2): enables, IEA
- SMYD5 (SMYD family member 5): enables, IEA; ISS
- WHSC1 (Wolf-Hirschhorn syndrome candidate 1): enables, IEA

Identifier: GO:0140955
Synonyms: histone H3K36 mono/di/trimethylase activity; histone H3K36 trimethylase activity; histone lysine N-trimethyltransferase activity (H3-K36 specific)
Parent terms: is a histone H3K36 methyltransferase activity
